# increased growth hormone level

Organism: Mus musculus (genes given as human orthologs)
Source: Harmonizome dataset MPO Gene-Phenotype Associations
Set type: phenotype
Association: gene-phenotype associations from phenotyping studies of knockout mice
Measurement: association by various assays depending on phenotype

greater than the expected concentration of the hormone that promotes body growth, fat mobilization, and inhibition of glucose utilization (Mammalian Phenotype Ontology, MP_0005137)

Genes (17):
DRD2, HTR2C, ADRM1, MEX3C, STAT5B, CORT, LMNA, NPY2R, GHR, IGF1, FGF21, SST, DMD, HNF1A, ZMPSTE24, CPE, FOXA1

Link: http://www.informatics.jax.org/searches/Phat.cgi?id=MP:0005137
